GO term: dol-P-Man:GlcN-acyl-PI alpha-1,4-mannosyltransferase activity
Species: Macaca mulatta
Database: Gene Ontology annotations
Description: Catalysis of the reaction: a 2-acyl-6-alpha-D-glucosaminyl-1-(1-radyl,2-acyl-sn-glycero-3-phospho)-1D-myo-inositol + a di-trans,poly-cis-dolichyl beta-D-mannosyl phosphate = a 2-acyl-6-(alpha-D-mannosyl-(1->4)-alpha-D-glucosaminyl)-1-(1-radyl,2-acyl-sn-glycero-3-phospho)-1D-myo-inositol + a di-trans,poly-cis-dolichyl phosphate + H+.
Identifier: GO:0180041
Synonyms: glycosylphosphatidylinositol-mannosyltransferase I activity; GPI-MT-I activity
Parent terms: is a GPI mannosyltransferase activity; is a alpha-1,4-mannosyltransferase activity
Aspect: molecular function
Evidence codes: IEA electronic annotation

Genes annotated directly (1):
- PIGM (phosphatidylinositol glycan anchor biosynthesis class M): enables, IEA
